somatic hypermutation of immunoglobulin genes
Macaca mulatta, Gene Ontology annotations

Mutations occurring somatically that result in amino acid changes in the rearranged V regions of immunoglobulins.

Identifier: GO:0016446
Synonyms: somatic hypermutation of antibody genes
Parent terms: is a somatic diversification of immune receptors via somatic mutation; is a somatic diversification of immunoglobulins
Aspect: biological process
Evidence codes: IBA biological aspect of ancestor; IEA electronic annotation

Genes annotated directly (3):
- HMCES (5-hydroxymethylcytosine binding, ES cell specific): involved in, IBA; IEA
- MLH1 (mutL homolog 1): involved in, IBA
- PMS2 (PMS1 homolog 2, mismatch repair system component): involved in, IBA

Genes annotated directly: involved in, IEA (5):
- SAMHD1 (SAM and HD domain containing deoxynucleoside triphosphate triphosphohydrolase 1)
- POLQ (DNA polymerase theta)
- MCM3AP (minichromosome maintenance complex component 3 associated protein)
- AICDA (activation induced cytidine deaminase)
- REV1 (REV1 DNA directed polymerase)
